Organism: Homo sapiens
Source: Harmonizome dataset CTD Gene-Chemical Interactions
Set type: chemical
Association: gene-chemical associations by manual literature curation
Measurement: association by literature curation

Genes (87):
- DGAT2 (diacylglycerol O-acyltransferase 2)
- FOXO1 (forkhead box O1)
- PPARG (peroxisome proliferator activated receptor gamma)
- BDNF (brain derived neurotrophic factor)
- CCL2 (C-C motif chemokine ligand 2)
- ABCG1 (ATP binding cassette subfamily G member 1)
- CDKN1A (cyclin dependent kinase inhibitor 1A)
- PRKAA2 (protein kinase AMP-activated catalytic subunit alpha 2)
- PECAM1 (platelet and endothelial cell adhesion molecule 1)
- RETN (resistin)
- EIF2A (eukaryotic translation initiation factor 2A)
- NOS3 (nitric oxide synthase 3)
- NFKBIA (NFKB inhibitor alpha)
- ADAM17 (ADAM metallopeptidase domain 17)
- CYBA (cytochrome b-245 alpha chain)
- TP53 (tumor protein p53)
- CAT (catalase)
- PARP1 (poly(ADP-ribose) polymerase 1)
- NOX4 (NADPH oxidase 4)
- NFKB1 (nuclear factor kappa B subunit 1)
- NTRK2 (neurotrophic receptor tyrosine kinase 2)
- NCF1 (neutrophil cytosolic factor 1)
- CD36 (CD36 molecule (CD36 blood group))
- LEPR (leptin receptor)
- HCAR3 (hydroxycarboxylic acid receptor 3)
- EIF4EBP1 (eukaryotic translation initiation factor 4E binding protein 1)
- NOTCH1 (notch receptor 1)
- APOA1 (apolipoprotein A1)
- PTGDR (prostaglandin D2 receptor)
- F2R (coagulation factor II thrombin receptor)
- NOS2 (nitric oxide synthase 2)
- PTGS2 (prostaglandin-endoperoxide synthase 2)
- AKT1 (AKT serine/threonine kinase 1)
- ATP5F1B (ATP synthase F1 subunit beta)
- TEK (TEK receptor tyrosine kinase)
- MLXIPL (MLX interacting protein like)
- ICAM1 (intercellular adhesion molecule 1)
- HIF1A (hypoxia inducible factor 1 subunit alpha)
- SERPINE1 (serpin family E member 1)
- RPS6KB1 (ribosomal protein S6 kinase B1)
- LEP (leptin)
- CERT1 (ceramide transporter 1)
- MTOR (mechanistic target of rapamycin kinase)
- STAT5A (signal transducer and activator of transcription 5A)
- PTGDS (prostaglandin D2 synthase)
- ACMSD (aminocarboxymuconate semialdehyde decarboxylase)
- CAV1 (caveolin 1)
- APOB (apolipoprotein B)
- PPARA (peroxisome proliferator activated receptor alpha)
- IFNG (interferon gamma)
- IL6 (interleukin 6)
- TGFB1 (transforming growth factor beta 1)
- HSPB1 (heat shock protein family B (small) member 1)
- SYP (synaptophysin)
- PTGS1 (prostaglandin-endoperoxide synthase 1)
- LIPE (lipase E, hormone sensitive type)
- ABCA1 (ATP binding cassette subfamily A member 1)
- GH1 (growth hormone 1)
- IL1B (interleukin 1 beta)
- TNF (tumor necrosis factor)
- TFRC (transferrin receptor)
- CXCL8 (C-X-C motif chemokine ligand 8)
- FABP1 (fatty acid binding protein 1)
- RTN4R (reticulon 4 receptor)
- MAPK3 (mitogen-activated protein kinase 3)
- CAV3 (caveolin 3)
- SCARB1 (scavenger receptor class B member 1)
- CRP (C-reactive protein)
- AGT (angiotensinogen)
- VTN (vitronectin)
- ACE (angiotensin I converting enzyme)
- FABP4 (fatty acid binding protein 4)
- ADIPOQ (adiponectin, C1Q and collagen domain containing)
- SLC2A4 (solute carrier family 2 member 4)
- RELA (RELA proto-oncogene, NF-kB subunit)
- KRAS (KRas proto-oncogene, GTPase)
- LPA (lipoprotein(a))
- HMOX1 (heme oxygenase 1)
- CEBPB (CCAAT enhancer binding protein beta)
- MAPK1 (mitogen-activated protein kinase 1)
- QPRT (quinolinate phosphoribosyltransferase)
- AHSG (alpha 2-HS glycoprotein)
- STAR (steroidogenic acute regulatory protein)
- HCAR2 (hydroxycarboxylic acid receptor 2)
- PLA2G7 (phospholipase A2 group VII)
- OLR1 (oxidized low density lipoprotein receptor 1)
- GCG (glucagon)

Set: Niacin
Link: http://ctdbase.org/detail.go?type=chem&acc=D009525
